Transcription factor: Dmel\CG17385 (uncharacterized protein)
Species: Drosophila melanogaster
Database: TFLink, small- and large-scale evidence

Targets (36):
- CG12134 (uncharacterized protein)
- pigs (pickled eggs)
- CG10479 (uncharacterized protein)
- msi-RB
- mRpL2-RA
- jing (jing)
- Keap1 (Keap1)
- PAN2 (Poly(A)-binding protein-dependent poly(A) ribonuclease 2)
- Rab23 (Rab23)
- eyg (eyegone)
- mRpL2 (mitochondrial ribosomal protein L2)
- PAPLA1 (Phosphatidic Acid Phospholipase A1)
- msi (musashi)
- ENGase (Endo-beta-N-acetylglucosaminidase)
- Ugalt (UDP-galactose transporter)
- AIMP1 (aaRS-interacting multifunctional protein 1)
- CaMKI (Calcium/calmodulin-dependent protein kinase I)
- CG8036 (uncharacterized protein)
- PlexA (Plexin A)
- ph-p (polyhomeotic proximal)
- mRpS9 (mitochondrial ribosomal protein S9)
- Coop (Corepressor of Pangolin)
- lectin-24Db (lectin-24Db)
- CG8419 (uncharacterized protein)
- eIF2Bbeta (eukaryotic translation initiation factor 2B subunit beta)
- SLC5A11 (Sodium/solute co-transporter-like 5A11)
- Rbsn-5 (Rabenosyn-5)
- zfh2 (Zn finger homeodomain 2)
- RpS3A (Ribosomal protein S3A)
- Gprk2 (G protein-coupled receptor kinase 2)
- eyg-RA
- plexA-RB
- FoxK (Forkhead box K)
- Tbcc (Tubulin-binding cofactor C)
- PNPase (Polynucleotide phosphorylase)
- plx (pollux)
